Set: CENPE
Species: Homo sapiens
Database: Harmonizome dataset MSigDB Cancer Gene Co-expression Modules
Description: centromere protein E, 312kDa. Centrosome-associated protein E (CENPE) is a kinesin-like motor protein that accumulates in the G2 phase of the cell cycle. Unlike other centrosome-associated proteins, it is not present during interphase and first appears at the centromere region of chromosomes during prometaphase. This protein is required for stable spindle microtubule capture at kinetochores which is a necessary step in chromosome alignment during prometaphase. This protein also couples chromosome position to microtubule depolymerizing activity. Alternative splicing results in multiple transcript variants encoding distinct protein isoforms. [provided by RefSeq, Nov 2014] (NCBI Entrez Gene Database, 1062)
Link: http://www.broadinstitute.org/gsea/msigdb/cards/GNF2_CENPE
Set type: co-expressed gene
Association: gene-gene associations by co-expression of genes across collections of microarray samples
Measurement: gene expression by microarray or RNA-seq

Genes (41):
- ASPM (assembly factor for spindle microtubules)
- AURKA (aurora kinase A)
- AURKB (aurora kinase B)
- BIRC5 (baculoviral IAP repeat containing 5)
- BUB1 (BUB1 mitotic checkpoint serine/threonine kinase)
- CCNA2 (cyclin A2)
- CCNB2 (cyclin B2)
- CCNF (cyclin F)
- CDC20 (cell division cycle 20)
- CDCA3 (cell division cycle associated 3)
- CDCA8 (cell division cycle associated 8)
- CDK1 (cyclin dependent kinase 1)
- CENPE (centromere protein E)
- CENPF (centromere protein F)
- CKS1B (CDC28 protein kinase regulatory subunit 1B)
- CKS2 (CDC28 protein kinase regulatory subunit 2)
- DLGAP5 (DLG associated protein 5)
- ESPL1 (extra spindle pole bodies like 1, separase)
- FOXM1 (forkhead box M1)
- H2AX (H2A.X variant histone)
- HMMR (hyaluronan mediated motility receptor)
- KIF11 (kinesin family member 11)
- KIF18B (kinesin family member 18B)
- MKI67 (marker of proliferation Ki-67)
- MT1JP (metallothionein 1J, pseudogene)
- MYBL2 (MYB proto-oncogene like 2)
- NDC80 (NDC80 kinetochore complex component)
- NSD2 (nuclear receptor binding SET domain protein 2)
- NUSAP1 (nucleolar and spindle associated protein 1)
- PCNA (proliferating cell nuclear antigen)
- PRC1 (protein regulator of cytokinesis 1)
- PRIM1 (DNA primase subunit 1)
- RFC3 (replication factor C subunit 3)
- RRM1 (ribonucleotide reductase catalytic subunit M1)
- RRM2 (ribonucleotide reductase regulatory subunit M2)
- SHCBP1 (SHC binding and spindle associated 1)
- SMC2 (structural maintenance of chromosomes 2)
- TMPO (thymopoietin)
- TYMS (thymidylate synthetase)
- UBE2C (ubiquitin conjugating enzyme E2 C)
- ZWINT (ZW10 interacting kinetochore protein)
